Organism: Danio rerio
Source: ZFIN single-gene phenotypes, by affected structure or process
Aspect: biological process

Genes whose perturbation gives this phenotype (2):
- gata3 (GATA binding protein 3): (increased process quality) gata3<b1075/b1075> (EKW) ZDB-PUB-130708-31
- ahsa1a (activator of HSP90 ATPase activity 1a): (increased process quality) EKW + MO1-ahsa1a ZDB-PUB-130708-31

Phenotype: regulation of cellular response to stress
Any process that modulates the frequency, rate or extent of a cellular response to stress. Cellular response to stress is a change in state or activity of a cell (in terms of movement, secretion, enzyme production, gene expression, etc.) as a result of a stimulus indicating the organism is under stress. The stress is usually, but not necessarily, exogenous (e.g. temperature, humidity, ionizing radiation).
Identifier: GO:0080135
Parent terms: is a regulation of cellular process; is a regulation of response to stress
Regulates: regulates cellular response to stress
